Organism: Sus scrofa
Source: Gene Ontology annotations
Aspect: biological process
Evidence codes: IEA electronic annotation

Genes annotated directly (1):
- FOXC1 (forkhead box C1): involved in, IEA

GO term: negative regulation of lymphangiogenesis
Any process that stops, prevents or reduces the frequency, rate or extent of lymphangiogenesis.
Identifier: GO:1901491
Synonyms: down regulation of lymph vessel formation; down regulation of lymphangiogenesis; down-regulation of lymph vessel formation; down-regulation of lymphangiogenesis; downregulation of lymph vessel formation; downregulation of lymphangiogenesis
Parent terms: is a negative regulation of developmental process; is a regulation of lymphangiogenesis
Regulates: negatively regulates lymphangiogenesis
